Organism: Homo sapiens
Source: Harmonizome dataset Sanger Dependency Map Cancer Cell Line Proteomics
Set type: cell line
Association: gene-cell line associations by differential expression of genes across cell lines
Measurement: protein expression by mass spectrometry

Higher abundance (100):
ZNF362, OSTF1, HMGN2, LSM2, LSM6, MCM4, LSM1, RASSF5, PCNA, MCM7, SMC2, PPP6R1, DUT, C9orf40, UBE2I, MCMBP, ACAP1, RAP1GAP2, DIAPH1, LSM3, STAU2, NCAPH2, ADA, RAP1GDS1, PTP4A1,
EIF1AX, PRKD2, LSM4, RNASEH2C, HCFC1, MCM3, NCAPH, RBM33, LRRC40, KIF2A, GINS4, ELF1, ZC3HAV1L, TNFAIP8, CDYL, PPP2R1B, HAUS4, CCNA2, FKBP5, PCYT1B, PSMG2, LRP1, PSMB10, NIBAN2, PBK,
CCAR2, SIVA1, NCAPD3, RNASEH2A, KCNH1, SYNPO, BID, NCAPD2, GINS3, THAP11, C1orf174, USP7, RFC1, KIF22, PTP4A2, CBFB, EPHX2, PRAMEF7, PLEKHM1, RFC3, RETN, RAD21, GTSE1, C8orf88, RUNX1,
CAPZB, NCAPG, RGS10, TBC1D10A, ABRACL, LCK, SLFN5, PGK1, COPD2, BIN2, LAMA2, MED4, SMC4, RAB8B, PDS5B, MCM5, PPIH, LIG1, RFC2, MCM2, NRF1, KIF11, TUB, DEF6, NUDT1

Lower abundance (98):
ABCD1, ACAD9, ACP2, ACTN2, AK2, ALCAM, AP3M2, ATP2A2, ATP6V0D1, ATRN, CAMSAP2, CCNY, CHID1, CHMP6, CISD2, CLTCL1, CNPY2, COL10A1, COLGALT1, CYC1, DHCR7, DNMBP, ECHS1, EFCAB14, ERLEC1,
ERLIN1, ESRP2, FLOT1, FYTTD1, GCC2, GPAA1, GTPBP8, HADHA, HADHB, HELZ2, HSP90B1, HSPA5, HYOU1, L2HGDH, LACTB, LGALS1, MAP2K7, MFN2, MIA3, MIOS, MLEC, MNAT1, MRPL16, MRPL22, MRPL24,
MRPL47, MRPS26, MT-ATP6, MTCH1, MYDGF, NCSTN, NLRP1, OR4E2, ORC4, OS9, PDIA6, PFKM, PHKA2, PLOD3, POLR1E, PPIB, PRKAR2A, PTCD3, SARS2, SCARB2, SCNM1, SDHA, SDHB, SFXN3, SGPL1,
SIRPA, SLC25A11, SLCO4A1, SMURF1, SNTB1, SORL1, SQSTM1, STAM2, SUPV3L1, SYNGR2, TIMM17A, TIMMDC1, TMEM126B, TRAP1, TSC2, TSPAN13, TUFM, TUSC2, TXNRD2, VPS28, WDR73, WRAP73, ZNF687

Gene set: KE-37
cell line derived from T-Lymphoblastic Leukemia Tumour (Cell Model Passports, SIDM01003)
Link: https://cellmodelpassports.sanger.ac.uk/passports/SIDM01003
